Organism: Homo sapiens
Source: MSigDB 2026.2.Hs, GO cellular component

Members (36):
- CENATAC (centrosomal AT-AC splicing factor)
- DDX23 (DEAD-box helicase 23)
- EFTUD2 (elongation factor Tu GTP binding domain containing 2)
- LSM2 (LSM2 homolog, U6 small nuclear RNA and mRNA degradation associated)
- LSM3 (LSM3 homolog, U6 small nuclear RNA and mRNA degradation associated)
- LSM4 (LSM4 homolog, U6 small nuclear RNA and mRNA degradation associated)
- LSM5 (LSM5 homolog, U6 small nuclear RNA and mRNA degradation associated)
- LSM6 (LSM6 homolog, U6 small nuclear RNA and mRNA degradation associated)
- LSM7 (LSM7 homolog, U6 small nuclear RNA and mRNA degradation associated)
- LSM8 (LSM8 homolog, U6 small nuclear RNA associated)
- PPIH (peptidylprolyl isomerase H)
- PRPF18 (pre-mRNA processing factor 18)
- PRPF3 (pre-mRNA processing factor 3)
- PRPF31 (pre-mRNA processing factor 31)
- PRPF4 (pre-mRNA splicing tri-snRNP complex factor PRPF4)
- PRPF6 (pre-mRNA processing factor 6)
- PRPF8 (pre-mRNA processing factor 8)
- RBM42 (RNA binding motif protein 42)
- SART1 (spliceosome associated factor 1, recruiter of U4/U6.U5 tri-snRNP)
- SNRNP200 (small nuclear ribonucleoprotein U5 subunit 200)
- SNRNP27 (small nuclear ribonucleoprotein U4/U6.U5 subunit 27)
- SNRNP40 (small nuclear ribonucleoprotein U5 subunit 40)
- SNRPB (small nuclear ribonucleoprotein polypeptides B and B1)
- SNRPD1 (small nuclear ribonucleoprotein D1 polypeptide)
- SNRPD2 (small nuclear ribonucleoprotein D2 polypeptide)
- SNRPD3 (small nuclear ribonucleoprotein D3 polypeptide)
- SNRPE (small nuclear ribonucleoprotein polypeptide E)
- SNRPF (small nuclear ribonucleoprotein polypeptide F)
- SNRPG (small nuclear ribonucleoprotein polypeptide G)
- SNRPGP15 (small nuclear ribonucleoprotein polypeptide G pseudogene 15)
- SNRPN (small nuclear ribonucleoprotein polypeptide N)
- SNU13 (small nuclear ribonucleoprotein 13)
- TXNL4A (thioredoxin like 4A)
- TXNL4B (thioredoxin like 4B)
- USP39 (ubiquitin specific peptidase 39)
- ZMAT2 (zinc finger matrin-type 2)

Gene list: GOCC_SPLICEOSOMAL_TRI_SNRNP_COMPLEX
spliceosomal tri-snRNP complex
Exact source: GO:0097526
